Organism: Rattus norvegicus
Source: Gene Ontology annotations
Aspect: biological process
Evidence codes: IBA biological aspect of ancestor; IEA electronic annotation; IMP mutant phenotype; ISO sequence orthology; ISS sequence or structural similarity

Genes annotated directly (2):
- Mal (mal, T-cell differentiation protein): involved in, ISS; IBA; IEA; ISO
- Pick1 (protein interacting with PRKCA 1): involved in, IMP PMID:22915106

GO term: protein insertion into plasma membrane
The process that results in the incorporation of a protein into a plasma membrane. Incorporation in this context means having some part or covalently attached group that is inserted into the the hydrophobic region of one or both bilayers.
Identifier: GO:0098737
Parent terms: is a protein insertion into membrane
